Set: regulation of autophagy (GO:0010506)
Species: Danio rerio
Database: FishEnrichr library GO Biological Process 2018
Set type: genes annotated to a Gene Ontology biological process

Genes (35):
- cisd2 (CDGSH iron sulfur domain 2)
- cptp (ceramide-1-phosphate transfer protein)
- dap (death associated protein)
- dap1b
- depdc5 (DEP domain containing 5, GATOR1 subcomplex subunit)
- dnm1l (dynamin 1L)
- dram1 (DNA damage regulated autophagy modulator 1)
- dram2b (DNA damage regulated autophagy modulator 2b)
- hs1bp3 (HCLS1 binding protein 3)
- mtm1 (myotubularin 1)
- mtmr14 (myotubularin related protein 14)
- nprl2 (NPR2 like, GATOR1 complex subunit)
- rnf152 (ring finger protein 152)
- rptor (regulatory associated protein of MTOR, complex 1)
- rraga (Ras-related GTP binding A)
- rragca (Ras-related GTP binding Ca)
- rragcb (Ras-related GTP binding Cb)
- rragd (ras-related GTP binding D)
- sh3bp4a (SH3-domain binding protein 4a)
- si:dkey-228d14
- si:dkey-32e23
- sirt2 (sirtuin 2 (silent mating type information regulation 2, homolog) 2 (S. cerevisiae))
- sqstm1 (sequestosome 1)
- sting1 (stimulator of interferon response cGAMP interactor 1)
- stk11 (serine/threonine kinase 11)
- tmem150aa (transmembrane protein 150Aa)
- tmem150ab (transmembrane protein 150Ab)
- tmem150b (transmembrane protein 150B)
- tmem150c (transmembrane protein 150C)
- ulk1b (unc-51 like autophagy activating kinase 1)
- ulk2 (unc-51 like autophagy activating kinase 2)
- usp10 (ubiquitin specific peptidase 10)
- usp13 (ubiquitin specific peptidase 13)
- vps11 (VPS11 core subunit of CORVET and HOPS complexes)
- zgc:154058 (zgc:154058)
